Organism: Homo sapiens
Source: miEAA, NPInter mature

microRNAs (5):
hsa-miR-106a-3p, hsa-miR-185-3p, hsa-miR-4306, hsa-miR-4644, hsa-miR-491-3p

microRNA set: RP11-110G21.1
